Compound: ANTHRACENE
Species: Homo sapiens
Database: DSigDB
Evidence: text mining of abstracts

Genes named with it (32):
- ABCA1 (ATP binding cassette subfamily A member 1): PMID 22406437, 24503444, 21646541, 22627996, 23172667, 20051871
- AHR (aryl hydrocarbon receptor): PMID 21489634, 23793610, 22348481, 22406437, 20521247, 21111795
- BCL2 (BCL2 apoptosis regulator): PMID 20799345, 21086748, 24269837, 22776109, 24819963, 23317251
- CASP3 (caspase 3): PMID 24450492, 22776109, 24819963, 20720205, 23317251, 23969067
- CDT1 (chromatin licensing and DNA replication factor 1): PMID 22076773, 22076773, 24190517, 23254912, 23254912
- CXCR1 (C-X-C motif chemokine receptor 1): PMID 21837143, 23468807, 24060157, 23102024, 21859135, 21336324
- CYGB (cytoglobin): PMID 20508934, 22076773, 22166891, 23358148, 22044346, 23393344
- CYP2B6 (cytochrome P450 family 2 subfamily B member 6): PMID 21787703, 20435547, 20353797, 23073202, 23432465, 20507880
- CYP2C8 (cytochrome P450 family 2 subfamily C member 8): PMID 21787703, 23151208, 23450834, 20435547, 22166891, 23358148
- ERBB2 (erb-b2 receptor tyrosine kinase 2): PMID 21733823, 21151177, 20051871, 20051871, 23598467
- GPX1 (glutathione peroxidase 1): PMID 24572073, 20843549, 19328523, 24213724, 20370536, 22182368
- HEBP1 (heme binding protein 1): PMID 24995432, 21681261, 22406437, 20932318, 23707664
- IL6 (interleukin 6): PMID 22104382, 22104382, 24364787, 20564344, 24946851, 24156623
- ISYNA1 (inositol-3-phosphate synthase 1): PMID 20218615, 20564344, 21771729, 20336681, 22767649
- KRT6B (keratin 6B): PMID 23731865, 20440641, 22544600, 23250196, 21599025, 21553216
- MMP2 (matrix metallopeptidase 2): PMID 24444547, 24840330, 21924667, 20619141, 20619141
- MPO (myeloperoxidase): PMID 20435332, 23185628, 20691587, 23199738, 23789636, 20932640
- NFKB2 (nuclear factor kappa B subunit 2): PMID 24364787, 20218615, 23172667, 23983093, 20336681
- NSG1 (neuronal vesicle trafficking associated 1): PMID 24269837, 24746835, 24244712, 24190517, 21294050, 23542321
- PAH (phenylalanine hydroxylase): PMID 24413049, 22223807, 20646737, 20092301, 21529890, 21670806
- PCNA (proliferating cell nuclear antigen): PMID 19156551, 22843879, 21092749, 20022553, 20204676, 24190517
- PLAT (plasminogen activator, tissue type): PMID 22447680, 22641311, 20730953, 23803064, 23293468, 22533343
- PTGS1 (prostaglandin-endoperoxide synthase 1): PMID 21159610, 20641053, 20641053, 21771729, 23934545
- REXO1L1P (REXO1 like 1, pseudogene): PMID 20843549, 22182368, 24082632, 21533768, 20714442, 23142797
- RNASEH2A (ribonuclease H2 subunit A): PMID 22348481, 21480506, 24819963, 23394444, 22842666, 21478324
- SLC25A21 (solute carrier family 25 member 21): PMID 22258329, 23172667, 24258363, 22610166, 22760862, 22318307
- SLC7A1 (solute carrier family 7 member 1): PMID 24572073, 21609315, 20843549, 19328523, 24213724, 21944957
- STAT3 (signal transducer and activator of transcription 3): PMID 21827582, 22613406, 22824799, 22824799, 23555785, 23756710
- TAOK1 (TAO kinase 1): PMID 21480506, 24746835, 20218615, 22842666, 20564344, 24258363
- TNF (tumor necrosis factor): PMID 20388000, 21764455, 24946851, 21726465, 21771729, 21771729
- TP53 (tumor protein p53): PMID 24269759, 20799345, 21086748, 24269837, 21480506, 20655369
- TRAPPC9 (trafficking protein particle complex subunit 9): PMID 21484269, 22802117, 20550435, 21037200, 23323829, 23582446
